diabetes mellitus (part 2 of 2)
Mus musculus, Alliance of Genome Resources disease annotations

A glucose metabolism disease that is characterized by chronic hyperglycaemia with disturbances of carbohydrate, fat and protein metabolism resulting from defects in insulin secretion, insulin action, or both.

Identifier: DOID:9351
Synonyms: diabetes
Parent terms: is a endocrine system disease; is a glucose metabolism disease
Child terms with annotated genes: Donohue syndrome (1); maturity-onset diabetes of the young (18); microcephaly, epilepsy, and diabetes syndrome (2); thiamine-responsive megaloblastic anemia syndrome (3); pancreatic hypoplasia-diabetes-congenital heart disease syndrome (1); Woodhouse-Sakati syndrome (1); gestational diabetes (62); prediabetes syndrome (16); neonatal diabetes mellitus (8); Diabetes Complications (249); type 2 diabetes mellitus (606); type 1 diabetes mellitus (197)
Further genes annotated only to more specific terms: 452
Evidence codes: IEA electronic annotation; TAS traceable author statement

Associated genes, continued:
- Fabp3: marker via orthology, IEA based on Fabp3 (Rno)
- Cyp51: marker via orthology, IEA based on Cyp51 (Rno)
- Scnn1g: marker via orthology, IEA based on Scnn1g (Rno)
- Itga2: implicated via orthology, IEA based on ITGA2 (Hsa)
- Egfr: implicated via orthology, IEA based on Egfr (Rno) | marker via orthology, IEA based on EGFR (Hsa)
- Foxo3: marker via orthology, IEA based on Foxo3 (Rno) | implicated via orthology, IEA based on daf-16 (Cel)
- Tpi1: marker via orthology, IEA based on Tpi1 (Rno)
- Atp2a2: marker via orthology, IEA based on Atp2a2 (Rno)
- Ogg1: marker via orthology, IEA based on Ogg1 (Rno)
- Prkaa1: implicated via orthology, IEA based on Prkaa1 (Rno)
- Pdyn: marker via orthology, IEA based on Pdyn (Rno)
- Gstm6: implicated via orthology, IEA based on GSTM1 (Hsa)
- Mef2c: marker via orthology, IEA based on Mef2c (Rno)
- Adrb1: marker via orthology, IEA based on Adrb1 (Rno)
- Nos3: marker via orthology, IEA based on Nos3 (Rno)
- Lgals3: marker via orthology, IEA based on Lgals3 (Rno)
- Cd36: marker via orthology, IEA based on Cd36 (Rno)
- S100b: marker via orthology, IEA based on S100b (Rno)
- Btc: implicated via orthology, IEA based on BTC (Hsa)
- Itgb3: marker via orthology, IEA based on Itgb3 (Rno)
- Mthfr (methylenetetrahydrofolate reductase): marker via orthology, IEA based on Mthfr (Rno) | implicated via orthology, IEA based on MTHFR (Hsa)
- Gjd3: marker via orthology, IEA based on Gjd3 (Rno)
- Gja1: implicated via orthology, IEA based on Gja1 (Rno)
- Scap: marker via orthology, IEA based on Scap (Rno)
- Casp6 (caspase 6): implicated via orthology, IEA based on Casp6 (Rno)
- Bmal1 (basic helix-loop-helix ARNT like 1): marker via orthology, IEA based on Bmal1 (Rno) | implicated, TAS (Bmal1<tm2Bra>) PMID:20562852
- Bmp8a: implicated via orthology, IEA based on gbb (Dme)
- Mpo: marker via orthology, IEA based on Mpo (Rno)
- Nr1h3: marker via orthology, IEA based on Nr1h3 (Rno)
- Itga3: marker via orthology, IEA based on Itga3 (Rno)
- Tcf7l2: implicated via orthology, IEA based on TCF7L2 (Hsa)
- Tlr2: marker via orthology, IEA based on Tlr2 (Rno)
- Fgf2: marker via orthology, IEA based on Fgf2 (Rno)
- Sod3: implicated via orthology, IEA based on SOD3 (Hsa)
- Gad1: implicated via orthology, IEA based on Gad1 (Rno)
- Cck: implicated via orthology, IEA based on Cck (Rno)
- Klk1b24: marker via orthology, IEA based on Klk1 (Rno)
- Fga: marker via orthology, IEA based on Fga (Rno)
- Glo1: implicated via orthology, IEA based on GLO1 (Hsa)
- Ghr: marker via orthology, IEA based on Ghr (Rno)
- Enpp2: marker via orthology, IEA based on Enpp2 (Rno)
- Il2ra: implicated via orthology, IEA based on Il2ra (Rno)
- G6pc1: marker via orthology, IEA based on G6pc1 (Rno)
- Cyp19a1: marker via orthology, IEA based on Cyp19a1 (Rno)
- Aprt: marker via orthology, IEA based on Aprt (Rno)
- Lcn2: marker via orthology, IEA based on Lcn2 (Rno)
- Hspd1: marker via orthology, IEA based on Hspd1 (Rno)
- Slc29a1: marker via orthology, IEA based on Slc29a1 (Rno)
- Pnpla5: implicated via orthology, IEA based on atgl-1 (Cel)
- Casp1: marker via orthology, IEA based on Casp1 (Rno)
- Alad: implicated via orthology, IEA based on Alad (Rno) | marker via orthology, IEA based on ALAD (Hsa), Alad (Rno)
- Txn2: marker via orthology, IEA based on Txn2 (Rno)
- Max: implicated via orthology, IEA based on mxl-3 (Cel)
- Hcn1: marker via orthology, IEA based on Hcn1 (Rno)
- Slc22a1: implicated via orthology, IEA based on Slc22a1 (Rno)
- Kcnn4: marker via orthology, IEA based on Kcnn4 (Rno)
- Cyp11a1 (cytochrome P450, family 11, subfamily a, polypeptide 1): marker via orthology, IEA based on Cyp11a1 (Rno)
- Gstm3: implicated via orthology, IEA based on GSTM1 (Hsa)
- Il1rn: implicated via orthology, IEA based on IL1RN (Hsa)
- Hdac4: marker via orthology, IEA based on Hdac4 (Rno)
- Socs3: marker via orthology, IEA based on Socs3 (Rno)
- Mir126a: marker via orthology, IEA based on MIR126 (Hsa)
- Isg15: marker via orthology, IEA based on Isg15 (Rno)
- Cp (ceruloplasmin): marker via orthology, IEA based on Cp (Rno)
- Bmp6: implicated via orthology, IEA based on gbb (Dme)
- Gc: marker via orthology, IEA based on GC (Hsa), Gc (Rno)
- Nos2: marker via orthology, IEA based on Nos2 (Rno)
- Pdgfb: marker via orthology, IEA based on Pdgfb (Rno)
- Abcc9: marker via orthology, IEA based on Abcc9 (Rno)
- Foxa3: marker via orthology, IEA based on Foxa3 (Rno)
- Hdac2: marker via orthology, IEA based on Hdac2 (Rno)
- Txnrd2: marker via orthology, IEA based on Txnrd2 (Rno)
- Nr3c1: marker via orthology, IEA based on Nr3c1 (Rno)
- Rela: marker via orthology, IEA based on Rela (Rno)
- Aoc3: implicated via orthology, IEA based on Aoc3 (Rno)
- Kcna2: marker via orthology, IEA based on Kcna2 (Rno)
- Cckbr: marker via orthology, IEA based on Cckbr (Rno)
- Pfas: marker via orthology, IEA based on Pfas (Rno)
- Adcyap1 (adenylate cyclase activating polypeptide 1): marker via orthology, IEA based on Adcyap1 (Rno)
- Ins1: implicated via orthology, IEA based on INS (Hsa)
- Rr124128: implicated, TAS (Rr124128<tm1.1Jfer>) PMID:36202974; TAS (Rr124128<tm1.2Jfer>) PMID:36202974
- Kif5b: marker via orthology, IEA based on Kif5b (Rno)
- Nfkbia: implicated via orthology, IEA based on Nfkbia (Rno)
- Chat: marker via orthology, IEA based on Chat (Rno)
- Tert: marker via orthology, IEA based on Tert (Rno)
- Nr1i3: marker via orthology, IEA based on Nr1i3 (Rno)
- Gpx3: marker via orthology, IEA based on Gpx3 (Rno)
- Drd1: marker via orthology, IEA based on Drd1 (Rno)
- Timm44: marker via orthology, IEA based on Timm44 (Rno)
- Txn1: marker via orthology, IEA based on Txn1 (Rno)
- Cfd: marker via orthology, IEA based on Cfd (Rno)
- Smad1: marker via orthology, IEA based on Smad1 (Rno)
- Tgfb2: marker via orthology, IEA based on Tgfb2 (Rno)
- Star (steroidogenic acute regulatory protein): marker via orthology, IEA based on Star (Rno)
- Kmt5c: marker via orthology, IEA based on Kmt5c (Rno)
- Hbb-b1: implicated via orthology, IEA based on Hbb-b1 (Rno); IEA based on HBB (Hsa) | marker via orthology, IEA based on Hbb-bt (Rno)
- Bmp7: implicated via orthology, IEA based on gbb (Dme)
- Umod (uromodulin): marker via orthology, IEA based on Umod (Rno)
- Gnb3: implicated via orthology, IEA based on GNB3 (Hsa)
- Aqp4: marker via orthology, IEA based on Aqp4 (Rno)
- Nr1h4 (nuclear receptor subfamily 1, group H, member 4): marker via orthology, IEA based on Nr1h4 (Rno)
- Akr1b1: marker via orthology, IEA based on Akr1b1 (Rno)
- Mapk1: implicated via orthology, IEA based on Mapk1 (Rno)
- Cx3cr1 (C-X3-C motif chemokine receptor 1): marker via orthology, IEA based on Cx3cr1 (Rno)
- Vdac1: marker via orthology, IEA based on Vdac1 (Rno)
- Ifnar1: implicated via orthology, IEA based on Ifnar1 (Rno)
- Ccl5: marker via orthology, IEA based on CCL5 (Hsa)
- Ezh2: marker via orthology, IEA based on Ezh2 (Rno)
- Ptprn2: implicated via orthology, IEA based on ida-1 (Cel)
- Tnf: marker via orthology, IEA based on Tnf (Rno)
- Lpcat1: marker via orthology, IEA based on Lpcat1 (Rno)
- Pemt: marker via orthology, IEA based on Pemt (Rno)
- Stra6: marker via orthology, IEA based on Stra6 (Rno)
- Furin: marker via orthology, IEA based on Furin (Rno)
- Kdm6a: marker via orthology, IEA based on Kdm6a (Rno)
- Acaa1a: marker via orthology, IEA based on Acaa1a (Rno)
- Epor: marker via orthology, IEA based on Epor (Rno)
- Bmp8b: implicated via orthology, IEA based on gbb (Dme)
- Csl: marker via orthology, IEA based on Cs (Rno)
- Gata4: marker via orthology, IEA based on Gata4 (Rno)
- Uchl5: marker via orthology, IEA based on Uchl5 (Rno)
- Gjb6: marker via orthology, IEA based on Gjb6 (Rno)
- Ica1: implicated via orthology, IEA based on Ica1 (Rno)
- Clock: implicated, TAS (Clock<m1Jt>) PMID:20562852
- Wdr35: marker via orthology, IEA based on Wdr35 (Rno)
- Slc28a3: implicated via orthology, IEA based on Slc28a3 (Rno)
- Ppat: marker via orthology, IEA based on Ppat (Rno)
- Gsta4: marker via orthology, IEA based on Gsta4 (Rno)
- Adm: marker via orthology, IEA based on Adm (Rno)
- Nox4: marker via orthology, IEA based on Nox4 (Rno)
- Tfpi: marker via orthology, IEA based on TFPI (Hsa)
- Dcn: marker via orthology, IEA based on Dcn (Rno)
- Cd40lg: marker via orthology, IEA based on CD40LG (Hsa), Cd40lg (Rno)
- Sstr1: marker via orthology, IEA based on Sstr1 (Rno)
- Eln: marker via orthology, IEA based on Eln (Rno)
- Atp2a1 (ATPase, Ca++ transporting, cardiac muscle, fast twitch 1): marker via orthology, IEA based on Atp2a1 (Rno)
- Ghrl: marker via orthology, IEA based on GHRL (Hsa); IEA based on Ghrl (Rno)
- Gstm1: implicated via orthology, IEA based on GSTM1 (Hsa)
- Ctsl: marker via orthology, IEA based on Ctsl (Rno)
- Foxa2: marker via orthology, IEA based on Foxa2 (Rno)
- Icam1: marker via orthology, IEA based on ICAM1 (Hsa), Icam1 (Rno)
- Dnajc3: implicated via orthology, IEA based on DNAJC3 (Hsa)
- Trp53: marker via orthology, IEA based on Tp53 (Rno)
- Aanat (arylalkylamine N-acetyltransferase): marker via orthology, IEA based on Aanat (Rno)
- Atp5f1b: marker via orthology, IEA based on Atp5f1b (Rno)
- Slc8a1: marker via orthology, IEA based on Slc8a1 (Rno)
- Prkg1: marker via orthology, IEA based on Prkg1 (Rno)
- Selp: implicated via orthology, IEA based on Selp (Rno)
- Osbp: implicated via orthology, IEA based on Osbp (Rno)
- Bdkrb2: marker via orthology, IEA based on Bdkrb2 (Rno)
- Scnn1b: marker via orthology, IEA based on Scnn1b (Rno)
- Ass1: marker via orthology, IEA based on Ass1 (Rno)
- Il1a (interleukin 1 alpha): marker via orthology, IEA based on Il1a (Rno)
- Slc28a2b: implicated via orthology, IEA based on Slc28a2 (Rno)
- Csf1r: marker via orthology, IEA based on Csf1r (Rno) | implicated via orthology, IEA based on CSF1R (Hsa)
- Glp1r: implicated via orthology, IEA based on Glp1r (Rno)
- Sox2: marker via orthology, IEA based on Sox2 (Rno)
- Pon1: implicated via orthology, IEA based on PON1 (Hsa)
- Aqp1: marker via orthology, IEA based on Aqp1 (Rno)
- Pde5a: implicated via orthology, IEA based on Pde5a (Rno)
- Pdx1: marker via orthology, IEA based on Pdx1 (Rno) | implicated via orthology, IEA based on PDX1 (Hsa), Pdx1 (Rno), pdx1 (Dre)
- Pdp2: marker via orthology, IEA based on Pdp2 (Rno)
- Myc (Myc proto-oncogene, bHLH transcription factor): marker via orthology, IEA based on Myc (Rno)
- Hgf: marker via orthology, IEA based on HGF (Hsa), Hgf (Rno)
- Ptgis: marker via orthology, IEA based on Ptgis (Rno)
- Pgf: marker via orthology, IEA based on Pgf (Rno)
- Serpinc1: implicated via orthology, IEA based on Serpinc1 (Rno)
- Nfkb2: marker via orthology, IEA based on Nfkb2 (Rno)
- Abcg8: marker via orthology, IEA based on Abcg8 (Rno)
- Hspg2: marker via orthology, IEA based on Hspg2 (Rno)
- Kif1a: marker via orthology, IEA based on Kif1a (Rno)
- Gmps (guanine monophosphate synthetase): marker via orthology, IEA based on Gmps (Rno)
- Itgb1: marker via orthology, IEA based on Itgb1 (Rno)
- Pecam1: marker via orthology, IEA based on Pecam1 (Rno)
- Htr2a: marker via orthology, IEA based on Htr2a (Rno)
- Fabp4: marker via orthology, IEA based on Fabp4 (Rno)
- Pdgfrb: marker via orthology, IEA based on Pdgfrb (Rno)
- Il10: marker via orthology, IEA based on IL10 (Hsa), Il10 (Rno)
- Tomm40: marker via orthology, IEA based on Tomm40 (Rno)
- Abcg5: marker via orthology, IEA based on Abcg5 (Rno)
- Gjb2: marker via orthology, IEA based on Gjb2 (Rno)
- Klk1: marker via orthology, IEA based on Klk1 (Rno)
- F3: marker via orthology, IEA based on F3 (Hsa)
- Adora1: implicated via orthology, IEA based on Adora1 (Rno)
- Mapk3: implicated via orthology, IEA based on Mapk3 (Rno)
- Cyp2c50: implicated via orthology, IEA based on CYP2C9 (Hsa)
- Sod2: marker via orthology, IEA based on Sod2 (Rno)
- Aqp2: marker via orthology, IEA based on Aqp2 (Rno)
- Hmgcr: implicated via orthology, IEA based on HMGCR (Hsa), Hmgcr (Rno)
- Mef2a: marker via orthology, IEA based on Mef2a (Rno)
- Insig2: marker via orthology, IEA based on Insig2 (Rno)
- Bax: marker via orthology, IEA based on Bax (Rno)
- Hsp90aa1: marker via orthology, IEA based on Hsp90aa1 (Rno)
- Cps1: marker via orthology, IEA based on Cps1 (Rno)
- Lpin1: marker via orthology, IEA based on Lpin1 (Rno)
- Ncf2 (neutrophil cytosolic factor 2): implicated via orthology, IEA based on Ncf2 (Rno)
- Cyba: marker via orthology, IEA based on Cyba (Rno)
- Clu (clusterin): marker via orthology, IEA based on Clu (Rno)
- Vwf: marker via orthology, IEA based on Vwf (Rno)
- Mtr: marker via orthology, IEA based on Mtr (Rno)
- Nefh: marker via orthology, IEA based on Nefh (Rno)
- Pten: marker via orthology, IEA based on Pten (Rno)
- Umps (uridine monophosphate synthetase): marker via orthology, IEA based on Umps (Rno)
- Atp5pf: marker via orthology, IEA based on Atp5pf (Rno)
- Sod1: marker via orthology, IEA based on Sod1 (Rno)
- Oxct1: marker via orthology, IEA based on Oxct1 (Rno)
- Kcne2: marker via orthology, IEA based on Kcne2 (Rno)
- Casp9: marker via orthology, IEA based on Casp9 (Rno)
- Eef2: marker via orthology, IEA based on Eef2 (Rno)
- Fas: marker via orthology, IEA based on Fas (Rno)
- Ctsc: marker via orthology, IEA based on Ctsc (Rno)
- Ngfr: marker via orthology, IEA based on Ngfr (Rno)
- Ins2: implicated via orthology, IEA based on INS (Hsa)
- Cx3cl1: marker via orthology, IEA based on Cx3cl1 (Rno)
- Comt: implicated via orthology, IEA based on Comt (Rno)
- Slc37a4: marker via orthology, IEA based on Slc37a4 (Rno)
- Ercc4: marker via orthology, IEA based on Ercc4 (Rno)
- Gh: marker via orthology, IEA based on GH1 (Hsa), Gh1 (Rno) | implicated via orthology, IEA based on Gh1 (Rno)
- Grin1: marker via orthology, IEA based on Grin1 (Rno)
- Cav1: marker via orthology, IEA based on Cav1 (Rno)
- Kdr: marker via orthology, IEA based on Kdr (Rno)
- Tnfrsf1a: marker via orthology, IEA based on Tnfrsf1a (Rno)
- Kcnj11: implicated via orthology, IEA based on KCNJ11 (Hsa) | marker via orthology, IEA based on Kcnj11 (Rno)
- Il33 (interleukin 33): marker via orthology, IEA based on Il33 (Rno)
- Tjp1: marker via orthology, IEA based on Tjp1 (Rno)
- Ada: marker via orthology, IEA based on Ada (Rno)
- Trp63: marker via orthology, IEA based on Tp63 (Rno)
- Cyp26b1: marker via orthology, IEA based on Cyp26b1 (Rno)
- G6pd2: marker via orthology, IEA based on G6pd (Rno) | implicated via orthology, IEA based on G6PD (Hsa)
- Casq1: marker via orthology, IEA based on Casq1 (Rno)
- Enpp1: implicated via orthology, IEA based on ENPP1 (Hsa)
- Il17a: marker via orthology, IEA based on Il17a (Rno)
- Nppa: marker via orthology, IEA based on Nppa (Rno)
- Polg: marker via orthology, IEA based on Polg (Rno)
- Klk1b11: marker via orthology, IEA based on Klk1 (Rno)
- Ccl2: implicated via orthology, IEA based on Ccl2 (Rno)
- Bckdha: marker via orthology, IEA based on Bckdha (Rno)
- Bad: implicated via orthology, IEA based on Bad (Rno)
- Fbn1: marker via orthology, IEA based on Fbn1 (Rno)
- Atp2a3: marker via orthology, IEA based on Atp2a3 (Rno)
- Lrp2 (low density lipoprotein receptor-related protein 2): marker via orthology, IEA based on Lrp2 (Rno)
- Cdk9: marker via orthology, IEA based on Cdk9 (Rno)
- Litaf: marker via orthology, IEA based on Litaf (Rno)
- Ptpn1: marker via orthology, IEA based on PTPN1 (Hsa)
- Guk1: marker via orthology, IEA based on Guk1 (Rno)
- Gja5: implicated via orthology, IEA based on Gja5 (Rno)
- Slc2a3 (solute carrier family 2 (facilitated glucose transporter), member 3): marker via orthology, IEA based on SLC2A3 (Hsa), Slc2a3 (Rno)
- Cyp1a1: implicated via orthology, IEA based on CYP1A1 (Hsa), Cyp1a1 (Rno)
- Ndufs2: marker via orthology, IEA based on Ndufs2 (Rno)
- Fabp2 (fatty acid binding protein 2, intestinal): marker via orthology, IEA based on Fabp2 (Rno)
- Igfbp3 (insulin-like growth factor binding protein 3): marker via orthology, IEA based on Igfbp3 (Rno)
- Edn1: implicated via orthology, IEA based on Edn1 (Rno)
- Foxp3: marker via orthology, IEA based on Foxp3 (Rno)
- Ryr2: implicated via orthology, IEA based on Ryr2 (Rno)
- Ghrh: implicated via orthology, IEA based on Ghrh (Rno)
- Csf1: marker via orthology, IEA based on Csf1 (Rno)
- Ppargc1a: marker via orthology, IEA based on Ppargc1a (Rno)
- Ar: marker via orthology, IEA based on Ar (Rno)
- Cbs: marker via orthology, IEA based on Cbs (Rno)
- Soat2: implicated via orthology, IEA based on Soat2 (Rno)
- Nat3: implicated via orthology, IEA based on NAT2 (Hsa)
- Timp1 (tissue inhibitor of metalloproteinase 1): marker via orthology, IEA based on TIMP1 (Hsa), Timp1 (Rno) | implicated via orthology, IEA based on TIMP1 (Hsa)
- Ptpn22: implicated via orthology, IEA based on PTPN22 (Hsa)
- Tdo2: marker via orthology, IEA based on Tdo2 (Rno)
- Serpina7: marker via orthology, IEA based on SERPINA7 (Hsa)
- Sirt1: implicated via orthology, IEA based on SIR2 (Sce) | marker via orthology, IEA based on Sirt1 (Rno)
- Bcl2l1: implicated via orthology, IEA based on Bcl2l1 (Rno)
- Tgfb1: marker via orthology, IEA based on TGFB1 (Hsa), Tgfb1 (Rno)
- Ptprn: implicated via orthology, IEA based on ida-1 (Cel)
- Cacng4: marker via orthology, IEA based on Cacng4 (Rno)
- Grk1: marker via orthology, IEA based on Grk1 (Rno)
- Ltbp1: marker via orthology, IEA based on Ltbp1 (Rno)
- Glrx: marker via orthology, IEA based on Glrx (Rno)
- Tlr4: marker via orthology, IEA based on TLR4 (Hsa), Tlr4 (Rno) | implicated via orthology, IEA based on TLR4 (Hsa)
- Kcnma1: marker via orthology, IEA based on Kcnma1 (Rno)
- Htra1: marker via orthology, IEA based on HTRA1 (Hsa)
- Pparg: marker via orthology, IEA based on Pparg (Rno)
- Epo: marker via orthology, IEA based on Epo (Rno)
- Trex2: marker via orthology, IEA based on Trex2 (Rno)
- Ets1: marker via orthology, IEA based on Ets1 (Rno)
- Crh: marker via orthology, IEA based on Crh (Rno)
- Prkcb: marker via orthology, IEA based on Prkcb (Rno)
- Apoc3: marker via orthology, IEA based on APOC3 (Hsa)
- Rgn: marker via orthology, IEA based on Rgn (Rno)
- Tnc: marker via orthology, IEA based on Tnc (Rno)
- Cdkal1: implicated via orthology, IEA based on CDKAL1 (Hsa)
- Mir142: marker via orthology, IEA based on MIR142 (Hsa)
- Pnmt: marker via orthology, IEA based on Pnmt (Rno)
- Sord: marker via orthology, IEA based on Sord (Rno)
- Rasgrf1: marker via orthology, IEA based on Rasgrf1 (Rno)
- Thbs1: implicated via orthology, IEA based on Thbs1 (Rno)
- Bche: implicated via orthology, IEA based on Bche (Rno)
- Gipr: marker via orthology, IEA based on Gipr (Rno) | implicated via orthology, IEA based on GIPR (Hsa)
- Angpt1: marker via orthology, IEA based on Angpt1 (Rno)
- Dbh: marker via orthology, IEA based on Dbh (Rno)
- Adsl: marker via orthology, IEA based on Adsl (Rno)
- Cdh1: marker via orthology, IEA based on CDH1 (Hsa)
- Acot2: marker via orthology, IEA based on Acot2 (Rno)
- Ldlr: marker via orthology, IEA based on Ldlr (Rno)
- Xdh: marker via orthology, IEA based on Xdh (Rno)
- Hp: marker via orthology, IEA based on HP (Hsa), Hp (Rno)
- Slc2a4: marker via orthology, IEA based on Slc2a4 (Rno)
- Gapdhrt: marker via orthology, IEA based on Gapdh (Rno)
- Ghsr: marker via orthology, IEA based on Ghsr (Rno)
- Grin2b: marker via orthology, IEA based on Grin2b (Rno)
- Anxa2 (annexin A2): marker via orthology, IEA based on Anxa2 (Rno)
- Prkcd: marker via orthology, IEA based on Prkcd (Rno)
- Sstr2: marker via orthology, IEA based on Sstr2 (Rno)
- Nt5e: marker via orthology, IEA based on Nt5e (Rno)
- Prkra: marker via orthology, IEA based on Prkra (Rno)
- Gal: marker via orthology, IEA based on Gal (Rno)
- Bmp5: implicated via orthology, IEA based on gbb (Dme)
- Lpl: marker via orthology, IEA based on Lpl (Rno)
- Egfbp2: marker via orthology, IEA based on Klk1 (Rno)
- Flt1: marker via orthology, IEA based on Flt1 (Rno)
- Ptgs1: marker via orthology, IEA based on Ptgs1 (Rno)
- Cyp11b2: implicated via orthology, IEA based on CYP11B2 (Hsa) | marker via orthology, IEA based on Cyp11b2 (Rno)
- Klk1b21: marker via orthology, IEA based on Klk1 (Rno)
- Crtc2: implicated via orthology, IEA based on Crtc2 (Rno)
- Bdh1: marker via orthology, IEA based on Bdh1 (Rno)
- Gcnt1: implicated via orthology, IEA based on Gcnt1 (Rno)
